glycoprotein metabolic process
Gallus gallus, Gene Ontology annotations

The chemical reactions and pathways involving glycoproteins, a protein that contains covalently bound glycose (i.e. monosaccharide) residues; the glycose occurs most commonly as oligosaccharide or fairly small polysaccharide but occasionally as monosaccharide.

Identifier: GO:0009100
Synonyms: glycoprotein metabolism
Parent terms: is a protein metabolic process; is a carbohydrate derivative metabolic process
Child terms with annotated genes: proteoglycan metabolic process (75); glycoprotein catabolic process (29); protein deglycosylation (4); glycoprotein biosynthetic process (210); elastin metabolic process (1)
Aspect: biological process
Evidence codes: IBA biological aspect of ancestor; IEA electronic annotation

Genes annotated directly (1):
- MGEA5 (meningioma expressed antigen 5 (hyaluronidase)): involved in, IBA

Genes annotated directly: involved in, IEA (7):
ST6GALNAC6 MAN1A2 PCSK6 MAN1C1 ERP44 ST8SIA6 MAN1A1

Further genes annotated to more specific terms (241):
A0A1D5P9Q8, A0A1L1RT72, A0A8V0X2F7, A0A8V0X4M5, A0A8V0X6H6, A0A8V0X6I2, A0A8V0XQM5, A0A8V0XQY2, A0A8V0Z095, A0A8V0Z1U8, A0A8V0ZH27, A0A8V1AFT8, A4GNT, ADAMTS12, ADAMTS20, ADAMTS4, ALG1, ALG10, ALG11, ALG12, ALG13, ALG14, ALG2, ALG5, ALG6,
ALG8, ALG9, ARSB, B3GALNT1, B3GALNT2, B3GALT1, B3GALT2, B3GALT5, B3GALT6, B3GAT1, B3GAT1L, B3GAT3, B3GLCT, B3GNT10, B3GNT2, B3GNT3, B3GNT4, B3GNT5, B3GNT7, B3GNT9, B4GALT1, B4GALT2, B4GALT3, B4GALT4, B4GALT5,
B4GALT6, B4GALT7, B4GALTL, BMPR1B, C1GALT1C1, CANT1, CHPF, CHPF2, CHST1, CHST10, CHST12, CHST13, CHST14, CHST3, CHST6, CHST7, CHST8, CHST9, CHSY1, CHSY3, COG3, COG7, COLGALT1, CSGALNACT1, CSGALNACT2,
DAD1, DDOST, DERL3, DHDDS, DOLPP1, DPAGT1, DPM1, DPY19L1, DSE, DSEL, EDEM1, EDEM2, EDEM3, ENGASE, ENTPD5, ENTPD6, EOGT, EXT1, EXT2, EXTL1, EXTL3, FAM20B, FBXO2, FKTN, FUT10,
FUT11, FUT4, FUT6, FUT7, FUT8, FUT9, GAL3ST2, GALNT10, GALNT11, GALNT12, GALNT14, GALNT15, GALNT16, GALNT18, GALNT2, GALNT3, GALNT7, GALNT9, GALNTL6, GANC, GCNT1, GLB1, GLCE, GMPPB, GNPTAB,
GNS, GORAB, GPC1, GUSB, GXYLT1, GXYLT2, HEXA, HEXB, HGSNAT, HIF1A, HPSE, HS2ST1, HS3ST1, HS3ST1L, HS3ST3A1, HS3ST4, HS3ST5, HS3ST6, HS6ST1, HS6ST2, HYAL1, IDS, IDUA, IGF1, ISPD,
KDELC1, KDELC2, LARGE1, LARGE2, LOC101747844, LOC121108177, MAGT1, MAN1B1, MAN2A1, MAN2B2, MANBA, MGAT2, MGAT4A, MGAT4B, MGAT4C, MGAT4F, MGAT5, MGAT5B, MOGS, NAGLU, NDST1, NDST2, NDST3, NDST4, NEU2,
NEU4, NGLY1, NPC1, NUS1, OGT, OSTC, PMM1, PMM2, POFUT1, POFUT2, POGLUT1, POMGNT1, POMGNT2, POMK, POMT1, POMT2, RFT1, RPN2, RXYLT1, SGSH, SLC35B2, SRD5A3, ST3GAL1, ST3GAL2, ST3GAL3,
ST3GAL4, ST3GAL5, ST3GAL6, ST3GAL8, ST3GAL9, ST6GAL1, ST6GAL2, ST6GALNAC1, ST6GALNAC2, ST6GALNAC2L, ST6GALNAC3, ST6GALNAC4, ST6GALNAC5, ST8SIA1, ST8SIA2, ST8SIA3, ST8SIA3L, ST8SIA4, ST8SIA5, STT3A, STT3B, SULF1, SULF2, TET2, TET3,
TMEM258, TMEM260, TMTC1, TMTC2, TMTC3, TMTC4, TNIP1, TUSC3, UBE2J1, UGDH, UGGT1, UGGT2, WBSCR17, XXYLT1, XYLT1, XYLT2
